# actin binding (GO:0003779)

Organism: Caenorhabditis elegans
Source: WormEnrichr library GO Molecular Function GeneRIF Predicted zscore
Set type: genes predicted for the term from their co-expression with genes already linked to it

Genes (200):
ceh-20 snf-1 col-121 slo-1 F26F12.3 lin-17 cey-1 ced-11 vab-1 zfp-1 set-16 col-76 zoo-1 dys-1 gei-8 W06H8.6 rho-1 ldb-1 magu-4 somi-1 bicd-1 mig-15 coh-1 B0198.3 ten-1
hlb-1 syd-2 fln-2 frm-2 F14B4.1 frm-5.1 mab-20 vab-3 unc-5 plx-2 max-1 din-1 dex-1 let-526 lron-11 tol-1 C17H11.6 blmp-1 dpy-27 bed-2 unc-44 hmr-1 grdn-1 dgn-1 Y64G10A.7
arrd-25 wrk-1 atgp-1 rga-9 lrp-2 syg-1 unc-6 unc-70 lrk-1 osg-1 ifa-3 hum-4 gogo-1 cdh-3 elks-1 bam-2 ptrn-1 kal-1 sma-1 gap-2 noah-2 rsf-1 cbp-1 T19C4.1 sax-3
cutl-28 F47G4.4 C11E4.6 nlr-1 egl-30 cdh-1 jac-1 shn-1 daf-19 attf-4 ptp-1 frm-7 egl-27 F46H5.4 dlg-1 set-19 dpy-17 ZK287.1 tln-1 afd-1 alg-1 chd-3 plx-1 chd-7 T28D6.4
gldi-9 jmjd-3.1 agr-1 unc-33 tmc-2 egl-19 F43B10.1 crb-1 apa-2 W01C8.5 unc-53 dpy-21 igcm-1 ncam-1 ptr-25 ddr-2 dip-2 ptp-3 zag-1 Y39G10AR.11 lam-2 rgl-1 cdh-9 miz-1 src-1
F11D5.1 rpm-1 mig-10 sup-12 atf-6 syg-2 gei-4 dsh-1 lgl-1 cam-1 ajm-1 ephx-1 zfh-2 clec-78 mel-11 ncx-3 lin-59 F52G3.1 rig-1 chts-1 apl-1 ttx-1 pac-1 klc-2 gid-2
F53B3.5 ttbk-7 madd-2 C08G9.2 hbl-1 unc-73 R03H10.2 cnt-2 F10G8.8 nab-1 K09F5.6 Y75B8A.6 W03G11.4 toca-1 nsy-1 ebax-1 mig-6 igcm-3 R09E10.5 magi-1 tag-278 F33G12.6 F07C6.4 nsy-4 pha-4
scd-1 fmi-1 mig-38 dep-1 unc-112 sec-16A.2 cdh-5 myrf-2 sdn-1 ttyh-1 egl-46 sdpn-1 unc-83 atf-2 sma-9 C06B8.7 spc-1 sup-37 rga-2 smp-1 tsp-17 ftt-2 ddr-1 C02B10.3 lrch-1
